nuclear type mitochondrial complex I deficiency 10
Mus musculus, Alliance of Genome Resources disease annotations

A nuclear type mitochondrial complex I deficiency that has material basis in homozygous or compound heterozygous mutation in the NDUFAF2 gene on chromosome 5q12.1.

Identifier: DOID:0112075
Synonyms: MC1DN10; NDUFAF2-RELATED DISORDER
Parent terms: is a autosomal recessive disease; is a nuclear type mitochondrial complex I deficiency
Evidence codes: IEA electronic annotation

Associated genes (1):
- Ndufaf2 (NADH:ubiquinone oxidoreductase complex assembly factor 2): implicated via orthology, IEA based on NDUFAF2 (Hsa)
